Organism: Homo sapiens
Source: ChEA3 tissue library, breast
Content: genes co-expressed with the factor in samples of this tissue

Co-expressed genes (300):
NCAPH, GMNN, CCNA2, MAD2L1, PLK4, CCNB1, KNSTRN, CCNB2, BUB1, CKS1B, SACK1D, CDK1, AURKB, CEP55, HJURP, KIF20A, UBE2C, ARHGAP11A, KIF2C, NUSAP1, NDC80, SKA3, DEPDC1B, CDKN3, OIP5,
CKS2, KIF23, CDCA8, H2AZ1, AURKA, DLGAP5, TPX2, PIMREG, RUMY2, CDC20, TTK, TYMS, CENPN, ZWINT, KIF4A, LRR1, RRM2, PSRC1, HMGB2, CACYBP, NUF2, CIP2A, KIFC1, DEPDC1, NCAPG,
HASPIN, E2F8, MIS18A, BORA, CDC25C, MND1, PTTG1, CDCA5, RANBP1, RFC4, CENPO, CCT4, ERCC6L, ASF1B, BUB1B, PPIH, CENPQ, MELK, CDCA3, HYLS1, RUMY4, RAD51AP1, TEX30, MTFR2, SAE1,
PLK1, KIF11, PRC1, RFC3, CDCA4, TUBA1C, CDC45, PCNA, MED30, TCF19, SHCBP1, UBE2T, CENPU, CENPI, POC1A, DUSP12, BIRC5, STIL, POLE2, RAD54L, C4orf46, NCAPG2, NEIL3, RNASEH2A, DSCC1,
DNAJC9, PRIM2, RAN, FEN1, NUDCD1, CHAC2, PBK, PPIL1, SNRPC, HSPA14, FBXO5, CCT5, GLRX2, DBF4, PSMG1, STMN1, VRK1, C9orf40, PSMA2, SPDL1, PRIM1, HPRT1, KIF18A, TK1, RRM1,
RACGAP1, LSM2, KIF15, MASTL, EEF1E1, CKAP2L, CKAP2, CENPH, RFC2, GPN3, RPP40, FKBPL, LSM6, LMNB1, PDSS1, TFAM, CSTF2, MZT1, TRAIP, MCM3, MSH2, C1QBP, SAP30, SUV39H2, PHF5A,
EBNA1BP2, TIMM9, TIMM8A, NUDT15, H2AZ2, COQ2, MAIP1, RAD18, SPAG5, SGO1, TUBA1B, ALYREF, DTYMK, PSMD14, EXO1, HMGN2, SNRNP40, TMPO, CDK2, SLBP, CSE1L, SMC2, AIMP2, BRMS1L, SNRPE,
CDC7, WDHD1, ANP32E, GINS1, BRIX1, ATP5PB, NIF3L1, FANCG, CHEK1, PSMC3IP, MCMBP, FOXM1, NUP37, MCM6, UNG, RRP36, PSMG2, CYB5B, NDC1, CHCHD3, MAGOH, BUB3, TSEN15, DNA2, WDR76,
DIAPH3, TDP1, BCCIP, ACTL6A, NPM1, CDCA2, NUDT5, SF3B6, RPA3, TXNDC9, TIMCC, PDCL3, C5orf34, DEK, KIF14, DTL, CENPK, GLO1, TROAP, NUP54, MRPL13, DONSON, CHCHD4, RMI1, MRPL16,
RPL26L1, ENY2, ANLN, VBP1, CENPW, THAP10, TMEM14B, MRPL19, XRCC6, EED, GAS2L3, MTX2, MCTS1, EMC8, PSMB6, MRPL33, TIPIN, CDC25A, NUP88, MRM2, PPP1CC, YWHAQ, FIGNL1, RCC1, PSMA5,
DDX50, SSRP1, TOP2A, BCL2L12, CPSF3, PRR11, RAD54B, NTAQ1, TSN, PARPBP, PPM1G, MRPL39, PARP2, KARS1, HNRNPC, HPF1, GPN1, SMIM13, DSN1, PAK1IP1, AUNIP, ORC1, TRA2B, NEK2, UQCRFS1,
BNIP1, CSNK2B, NANP, ERH, PFN1, HNRNPR, ANAPC10, CDCA7L, RFWD3, MRPL51, MNAT1, HSPE1, MMADHC, DUT, EXOSC3, CEP85, EIPR1, CCT7, TPRKB, ENOPH1, SEPHS1, HAT1, YRDC, PCGF6, GGH

Transcription factor: CENPA (centromere protein A)
